# Tryptophan metabolism

Organism: Homo sapiens
Source: miEAA, KEGG mature

microRNAs (445):
hsa-miR-23b-5p, hsa-miR-619-5p, hsa-miR-27a-3p, hsa-miR-3132, hsa-miR-149-3p, hsa-miR-4786-3p, hsa-miR-1228-3p, hsa-miR-1249-5p, hsa-miR-554, hsa-miR-6830-3p, hsa-miR-484, hsa-miR-6769b-5p, hsa-miR-8070, hsa-miR-124-3p, hsa-miR-378a-5p, hsa-miR-4491, hsa-miR-519d-3p, hsa-miR-208a-5p, hsa-miR-383-3p, hsa-miR-6833-3p, hsa-miR-511-5p, hsa-miR-3919, hsa-miR-4434, hsa-miR-4781-5p, hsa-miR-6760-5p,
hsa-miR-4795-5p, hsa-miR-5692c, hsa-miR-4739, hsa-miR-711, hsa-miR-6130, hsa-miR-128-2-5p, hsa-miR-5571-5p, hsa-let-7f-5p, hsa-miR-3128, hsa-miR-30b-5p, hsa-miR-6799-5p, hsa-miR-197-5p, hsa-miR-1976, hsa-miR-759, hsa-miR-1304-3p, hsa-miR-640, hsa-miR-873-3p, hsa-miR-4746-3p, hsa-miR-7111-3p, hsa-miR-4728-5p, hsa-miR-1321, hsa-miR-15b-5p, hsa-miR-501-3p, hsa-miR-6881-3p, hsa-miR-299-3p,
hsa-miR-661, hsa-miR-663a, hsa-let-7b-5p, hsa-miR-361-3p, hsa-miR-6775-3p, hsa-miR-26b-5p, hsa-miR-383-5p, hsa-miR-20b-3p, hsa-miR-6716-5p, hsa-miR-331-3p, hsa-miR-1283, hsa-miR-513b-5p, hsa-miR-5000-5p, hsa-miR-324-3p, hsa-miR-30e-3p, hsa-miR-1277-5p, hsa-miR-1292-3p, hsa-miR-513a-5p, hsa-miR-6741-5p, hsa-miR-4676-3p, hsa-miR-4275, hsa-miR-4482-3p, hsa-miR-4789-3p, hsa-miR-99a-5p, hsa-miR-6779-5p,
hsa-miR-939-3p, hsa-miR-5585-3p, hsa-miR-129-5p, hsa-miR-502-3p, hsa-miR-1238-3p, hsa-let-7a-5p, hsa-miR-4494, hsa-miR-6874-3p, hsa-miR-7106-5p, hsa-miR-561-5p, hsa-miR-6885-3p, hsa-miR-6873-3p, hsa-miR-4276, hsa-miR-3622b-3p, hsa-miR-6729-5p, hsa-miR-3672, hsa-miR-6721-5p, hsa-miR-6830-5p, hsa-miR-550b-2-5p, hsa-miR-5190, hsa-miR-106a-3p, hsa-miR-3664-5p, hsa-miR-1245a, hsa-miR-6766-5p, hsa-miR-5586-3p,
hsa-miR-6793-5p, hsa-miR-155-5p, hsa-miR-100-5p, hsa-miR-23b-3p, hsa-miR-16-5p, hsa-miR-6769a-5p, hsa-miR-193b-3p, hsa-miR-3976, hsa-miR-6807-5p, hsa-miR-135a-3p, hsa-miR-3064-5p, hsa-miR-4789-5p, hsa-miR-4516, hsa-miR-24-3p, hsa-miR-3614-5p, hsa-miR-450a-1-3p, hsa-miR-377-3p, hsa-miR-4753-3p, hsa-miR-186-5p, hsa-miR-6133, hsa-miR-1260b, hsa-miR-4644, hsa-miR-181a-2-3p, hsa-miR-1207-5p, hsa-miR-6835-5p,
hsa-miR-6765-3p, hsa-miR-892c-3p, hsa-miR-363-5p, hsa-miR-3134, hsa-miR-744-5p, hsa-miR-452-5p, hsa-miR-329-3p, hsa-miR-4484, hsa-miR-548an, hsa-miR-8075, hsa-miR-5787, hsa-miR-125a-5p, hsa-miR-192-5p, hsa-miR-212-5p, hsa-miR-766-3p, hsa-miR-4531, hsa-miR-6509-3p, hsa-miR-4284, hsa-miR-4680-5p, hsa-miR-92b-5p, hsa-miR-151a-3p, hsa-miR-150-5p, hsa-miR-6849-3p, hsa-miR-30c-2-3p, hsa-miR-6821-3p,
hsa-miR-582-3p, hsa-miR-3143, hsa-miR-4722-3p, hsa-miR-4668-5p, hsa-miR-655-3p, hsa-miR-4690-5p, hsa-miR-4736, hsa-miR-3689c, hsa-miR-1343-3p, hsa-miR-4279, hsa-miR-181b-5p, hsa-miR-3167, hsa-miR-4793-3p, hsa-miR-21-5p, hsa-miR-6512-3p, hsa-miR-3928-3p, hsa-miR-181a-5p, hsa-miR-1301-3p, hsa-miR-7703, hsa-miR-141-3p, hsa-miR-124-5p, hsa-miR-1291, hsa-miR-5586-5p, hsa-miR-6864-3p, hsa-miR-890,
hsa-miR-181d-5p, hsa-miR-4325, hsa-miR-93-5p, hsa-miR-4662b, hsa-miR-6513-5p, hsa-miR-6871-5p, hsa-miR-143-3p, hsa-miR-1915-5p, hsa-miR-4505, hsa-miR-4765, hsa-miR-374a-5p, hsa-miR-6842-3p, hsa-miR-30d-3p, hsa-miR-627-3p, hsa-miR-6889-3p, hsa-miR-302f, hsa-miR-497-5p, hsa-miR-192-3p, hsa-miR-7-5p, hsa-miR-3148, hsa-miR-508-5p, hsa-miR-128-1-5p, hsa-miR-1250-3p, hsa-miR-3529-5p, hsa-miR-8060,
hsa-miR-6881-5p, hsa-miR-3913-5p, hsa-miR-6790-3p, hsa-miR-4787-5p, hsa-miR-7154-5p, hsa-miR-1-3p, hsa-miR-6746-3p, hsa-miR-6739-5p, hsa-miR-7162-3p, hsa-miR-6785-5p, hsa-miR-296-3p, hsa-miR-4703-3p, hsa-miR-4662a-3p, hsa-miR-3657, hsa-miR-1273h-5p, hsa-miR-4519, hsa-miR-1296-5p, hsa-miR-6768-3p, hsa-miR-221-3p, hsa-miR-92a-3p, hsa-miR-23a-5p, hsa-miR-4646-5p, hsa-miR-3116, hsa-miR-6769b-3p, hsa-miR-369-3p,
hsa-miR-4430, hsa-miR-3165, hsa-miR-2115-3p, hsa-miR-421, hsa-miR-6783-3p, hsa-miR-374c-5p, hsa-miR-1271-3p, hsa-miR-4647, hsa-miR-6760-3p, hsa-miR-6504-5p, hsa-miR-4677-3p, hsa-miR-335-5p, hsa-miR-8082, hsa-miR-675-5p, hsa-miR-500a-5p, hsa-miR-632, hsa-miR-3183, hsa-miR-7977, hsa-miR-6788-5p, hsa-miR-410-5p, hsa-miR-6742-3p, hsa-miR-4534, hsa-miR-1226-3p, hsa-miR-5007-5p, hsa-miR-6124,
hsa-miR-6745, hsa-miR-302c-5p, hsa-miR-196a-3p, hsa-miR-4679, hsa-miR-1252-5p, hsa-miR-429, hsa-miR-3074-3p, hsa-miR-877-3p, hsa-miR-670-3p, hsa-miR-6780a-3p, hsa-miR-4761-5p, hsa-miR-204-3p, hsa-miR-544b, hsa-miR-328-3p, hsa-miR-877-5p, hsa-miR-4298, hsa-miR-8079, hsa-miR-6088, hsa-miR-4733-3p, hsa-miR-4658, hsa-miR-6809-3p, hsa-miR-194-3p, hsa-miR-494-5p, hsa-miR-200b-3p, hsa-miR-6852-5p,
hsa-miR-8485, hsa-miR-148b-5p, hsa-miR-1231, hsa-miR-130b-5p, hsa-miR-4433a-5p, hsa-miR-3689a-3p, hsa-miR-5192, hsa-miR-17-5p, hsa-miR-146a-5p, hsa-miR-323b-5p, hsa-miR-660-3p, hsa-miR-153-3p, hsa-miR-200c-5p, hsa-miR-200a-3p, hsa-miR-6756-5p, hsa-miR-4768-3p, hsa-miR-6778-3p, hsa-miR-6720-5p, hsa-miR-3689b-3p, hsa-miR-5692b, hsa-miR-4797-5p, hsa-miR-3162-5p, hsa-miR-4722-5p, hsa-miR-6781-5p, hsa-miR-760,
hsa-miR-183-5p, hsa-miR-4486, hsa-miR-6727-3p, hsa-miR-764, hsa-miR-128-3p, hsa-miR-8073, hsa-miR-6780a-5p, hsa-miR-92b-3p, hsa-miR-6790-5p, hsa-miR-6883-5p, hsa-miR-1908-5p, hsa-miR-6888-3p, hsa-miR-1293, hsa-miR-4756-5p, hsa-miR-1270, hsa-miR-4638-5p, hsa-miR-4483, hsa-miR-221-5p, hsa-miR-4763-3p, hsa-miR-5703, hsa-miR-4314, hsa-miR-6747-3p, hsa-miR-4803, hsa-miR-34a-5p, hsa-miR-802,
hsa-miR-4768-5p, hsa-miR-6770-5p, hsa-miR-30c-1-3p, hsa-miR-340-5p, hsa-miR-335-3p, hsa-miR-887-5p, hsa-miR-6890-3p, hsa-miR-181c-5p, hsa-miR-7159-3p, hsa-miR-27b-3p, hsa-miR-2114-5p, hsa-miR-190a-3p, hsa-miR-3941, hsa-miR-1290, hsa-miR-20b-5p, hsa-miR-6878-3p, hsa-miR-7110-3p, hsa-miR-106a-5p, hsa-miR-4306, hsa-miR-138-2-3p, hsa-miR-548e-5p, hsa-miR-5010-3p, hsa-miR-103a-3p, hsa-miR-4252, hsa-miR-4433b-5p,
hsa-miR-3652, hsa-miR-7150, hsa-miR-5011-5p, hsa-miR-186-3p, hsa-miR-4695-3p, hsa-miR-99b-5p, hsa-miR-9-5p, hsa-miR-3122, hsa-miR-125a-3p, hsa-miR-205-5p, hsa-miR-6798-3p, hsa-miR-200c-3p, hsa-miR-152-3p, hsa-miR-6787-3p, hsa-miR-3192-5p, hsa-miR-4288, hsa-miR-603, hsa-miR-550a-3-5p, hsa-miR-4466, hsa-miR-8084, hsa-miR-620, hsa-miR-7847-3p, hsa-miR-499b-5p, hsa-miR-4657, hsa-miR-5004-3p,
hsa-miR-6822-3p, hsa-miR-3934-5p, hsa-miR-6793-3p, hsa-miR-3659, hsa-miR-30b-3p, hsa-miR-4770, hsa-miR-187-5p, hsa-miR-379-5p, hsa-miR-6134, hsa-miR-4723-3p, hsa-miR-550a-5p, hsa-miR-4433a-3p, hsa-miR-4683, hsa-miR-8057, hsa-miR-4480, hsa-miR-215-5p, hsa-miR-5589-5p, hsa-miR-30a-3p, hsa-miR-4773, hsa-miR-628-5p, hsa-miR-1228-5p, hsa-miR-106b-5p, hsa-miR-550b-3p, hsa-miR-3153, hsa-miR-6787-5p,
hsa-miR-361-5p, hsa-miR-6129, hsa-miR-6736-3p, hsa-miR-3120-5p, hsa-miR-4640-3p, hsa-miR-6797-5p, hsa-miR-362-3p, hsa-miR-6748-5p, hsa-miR-6776-5p, hsa-miR-1255b-2-3p, hsa-miR-3191-5p, hsa-miR-7153-5p, hsa-miR-6816-3p, hsa-miR-4772-3p, hsa-miR-30a-5p, hsa-miR-433-3p, hsa-miR-574-5p, hsa-miR-20a-5p, hsa-miR-148a-5p, hsa-miR-4510, hsa-miR-22-3p, hsa-miR-208b-5p, hsa-miR-4649-5p, hsa-miR-876-5p, hsa-miR-146b-5p,
hsa-miR-496, hsa-miR-1302, hsa-miR-503-5p, hsa-miR-589-5p, hsa-miR-6851-3p, hsa-miR-3622a-3p, hsa-miR-6127, hsa-miR-6502-3p, hsa-miR-6817-3p, hsa-miR-4426, hsa-miR-374b-5p, hsa-miR-671-5p, hsa-miR-6506-5p, hsa-miR-615-3p, hsa-miR-5588-3p, hsa-miR-145-5p, hsa-miR-4294, hsa-miR-6733-5p, hsa-miR-185-5p, hsa-miR-548a-3p
